Organism: Homo sapiens
Source: Enrichr library Virus-Host PPI P-HIPSTer 2020
Set type: human proteins that interact, or are predicted to interact, with a virus or viral protein
Resource: http://phipster.org/

Genes (21):
- BRDT (bromodomain testis associated)
- KAT2B (lysine acetyltransferase 2B)
- BRD1 (bromodomain containing 1)
- BPTF (bromodomain PHD finger transcription factor)
- ISG15 (ISG15 ubiquitin like modifier)
- BRD7 (bromodomain containing 7)
- SP140L (SP140 like nuclear body protein)
- BRD8 (bromodomain containing 8)
- BRPF1 (bromodomain and PHD finger containing 1)
- PBRM1 (polybromo 1)
- BAZ2B (bromodomain adjacent to zinc finger domain 2B)
- CECR2 (CECR2 histone acetyl-lysine reader)
- BRD10 (bromodomain containing 10)
- KMT2B (lysine methyltransferase 2B)
- BRPF3 (bromodomain and PHD finger containing 3)
- BRD4 (bromodomain containing 4)
- KAT2A (lysine acetyltransferase 2A)
- BAZ1A (bromodomain adjacent to zinc finger domain 1A)
- BAZ2A (bromodomain adjacent to zinc finger domain 2A)
- BRD2 (bromodomain containing 2)
- ZMYND8 (zinc finger MYND-type containing 8)

Gene set: Human alphaherpesvirus 2 multifunctional expression regulator (gene: UL54)
